Disease: developmental and epileptic encephalopathy 86
Species: Mus musculus
Database: Alliance of Genome Resources disease annotations
Description: A developmental and epileptic encephalopathy characterized by severe and persistent seizures associated with EEG abnormalities beginning in the first few months of life, global developmental delay, severe motor deficits, dystonic movements, and dysmorphic facial features that has material basis in homozygous or compound heterozygous mutation in the DALRD2 gene on chromosome 3p21.31.
Identifier: DOID:0112220
Synonyms: DEE86; early infantile epileptic encephalopathy 86; EIEE86
Parent terms: is a early infantile epileptic encephalopathy; is a autosomal recessive disease; is a developmental and epileptic encephalopathy
Evidence codes: IEA electronic annotation

Associated genes (1):
- Dalrd3 (DALR anticodon binding domain containing 3): implicated via orthology, IEA based on DALRD3 (Hsa)
